Organism: Homo sapiens
Source: ChEA3 tissue library, lung
Content: genes co-expressed with the factor in samples of this tissue

Co-expressed genes (300):
SLC5A11 USH1C RP11-35N6.6 CIDEC CARD14 BAAT NHERF4 TRIM31 C11orf86 ALPI F13B RTN4RL2 HNF1B HCN2 HPD ADPRHL1 PDZK1 F7 TM4SF20 GPT GLTPD2 DACT2 TSKU MYO1A CDH17
NOVA1 FAM110D TBR1 HAVCR1 CRB1 PLCD3 AQR FOXB1 ADAMTS18 AICDA FSTL3 RIPPLY3 EFNA2 CTD-2062F14.2 GAN A1CF CRYBG2 ALG14 CELF5 POM121L9P ADRB1 GLDC VTN RP5-928E24.4 OR8B5P
AC004386.4 SLITRK2 IFNL3P1 RP1-296G17.3 ARK2C ANKS4B C2orf72 PPIAL4G RP11-350G24.2 AL135787.1 TEKTIP1 OPRK1 GRIA4 RP11-329N22.2 UGT1A6 IBA57 ART1 SYCP3 STAR GCM1 SFI1 RPS2P45 KCNJ16 KB-1980E6.2 MSX1
CHST13 GUCA2A SPDYE14 GPX2 TM4SF5 GGT1 ZNF285 SCLY TMPRSS11B FYTTD1P1 KLF15 ERLIN2 MOBP AC008686.1 ZNF284 RDH12 GDF7 ZNF688 ENTPD8 RP11-638L3.4 SLC25A48 RPS6P21 HS3ST3B1 SCARB1 UBE3D
MIR9-1HG OR51G2 ANXA4 APOA1 PCBD2 CDHR5 ABC7-42418200C9.1 AP1S3 AC083899.1 HNF1A ATP8A2 MFSD12 BIRC7 MICA SYT12 RP11-628J14.1 RASA4B RND2 AC002429.5 FKBP9P1 CMIP NTNG2 BCL10 AFMID IL1RAPL1
ZNF66 ASGR1 DNAJB5P1 TLCD2 CDKL1 AC092638.2 GPR35 ENTPD2 TCEANC MPC1L ANKRD34A FIS1 RARB RBBP8P1 CCL16 ARIH1 SNORC FANCD2 MUC13 TRMT9B FUT2 VIL1 MMP24 MAFK ZNF492
CICP27 RP11-407N17.3 SLC23A1 DSTNP1 FXYD2 SEMA4G LHX8 TMEM41A TMOD3 ERICH4 LMOD2 AC005559.3 HAO1 SLC5A5 LILRA5 HSPB1 CPEB1 FOXI2 SGK2 UGT1A1 AC074141.3 RPS3AP46 SGPL1 RPLP0P2 EPS8L3
RP11-350E12.5 CDHR2 TEDDM1 CCNDBP1 HINT3 PAK5 ST6GAL2 C3P1 DCAKD NIFKP4 OR7E148P PROSER3 PSD4 EXOSC6 STRN3 LA16C-4G1.4 MISP AC004019.10 ZNF286B MAS1 SPMIP5 MAFA GPLD1 SIX3 LGI1
BLTP3A GUCA2B SERPINA6 KIF3B FAM76A EMX2 RPL6P21 ZNF414 MAPKBP1 UCN3 FSCN2 ANO5 CARMIL1 CFAP251 RP1-131F15.2 VWA7 TMEM82 RP11-503N18.5 BCAS1 RP5-964H19.2 ZNF705D SLC7A7 ANKRD62 USP27X CRIPT
EPB41L1 CSF2RA SLC7A5 CDH4 MAT1A RP11-252A24.2 GAD2 RP11-69L16.6 DMRTB1 PRODH2 RP11-333E13.4 ZC3H4 SLC4A1 LMX1A IRGC MATCAP2 AFF2 AC140725.8 GOLGA2P6 PEAK3 KLF8P1 SDSL AC115115.4 DUTP4 OR4K5
SENP2 SLC25A5P9 MEP1AP4 CBX1P5 RP11-51E20.1 IGKV3OR22-2 DNMT3B AC110754.3 CST8 EPO KYNUP3 AMER3 NKAIN4 RP11-558F24.2 F5 ACTG1P16 BAG4 RP11-959F10.5 SIAE DNAJC22 BOD1L2 RP11-5A19.5 ZNF3 AC006987.6 MEIOC
LCE1B KDM3B KRT8 FAM197Y9 SERPINE3 NPFFR1 SLC29A4P1 LYPD4 RP11-527L4.9 MTND5P28 CDR2L RPL29P2 IREB2 BPNT1 ICA1L MDGA2 PM20D2 SEC16B RP5-862P8.2 NCAPD2P1 IL22RA1 TTI2 RP11-736N17.11 PTGR1 KCNMB4

Transcription factor: HNF4A (hepatocyte nuclear factor 4 alpha)
